Gene set: regulation of chemotaxis (GO:0050920)
Species: Caenorhabditis elegans
Database: WormEnrichr library Coexpression Predicted GO Biological Process 2018
Set type: genes predicted for the term from their co-expression with genes already linked to it

Genes (200):
che-12, tbc-16, daf-37, unc-14, ubc-17, unc-104, unc-58, lgc-57, abts-3, syg-1, bug-1, unc-73, madd-4, cha-1, vab-3, lin-14, ceh-24, lim-4, twk-17, mec-4, dgk-1, tyra-3, glr-5, nlp-14, B0198.3,
unc-77, tpa-1, dop-2, che-11, daf-3, olrn-1, cpna-5, mec-1, ldb-1, pde-3, rpm-1, ckr-2, fmi-1, zfp-1, twk-43, ccb-1, unc-13, F54C9.7, nca-2, cdka-1, rab-3, gcy-18, unc-44, kin-1, trp-2,
unc-9, pde-1, F47G4.4, ceh-31, irk-1, zag-1, sad-1, dop-5, lgc-38, daf-10, npr-3, tbc-18, unc-36, sbt-1, ceh-6, unc-33, ida-1, lin-59, osm-12, rimb-1, unc-25, unc-103, ncx-4, osm-5, sol-1,
mapk-15, pdfr-1, egl-19, ser-2, aex-3, unc-3, acr-2, slo-2, unc-7, plx-2, lgc-4, unc-53, npr-16, apa-2, acy-1, ift-139, unc-26, cab-1, atgp-1, scd-2, qui-1, unc-41, unc-16, cls-3, cal-4,
nmr-1, unc-51, egl-2, che-2, mgl-3, acy-2, lad-2, jnk-1, dep-1, F21D12.3, lrch-1, glc-3, dyf-1, hda-4, cmk-1, dop-6, kpc-1, daf-5, cfi-1, gpb-1, daf-19, unc-18, aat-3, flp-1, unc-80,
ast-1, F10E7.9, clip-1, rbf-1, bbs-8, lgc-56, che-3, gpa-7, mec-7, mec-9, shn-1, magi-1, mec-18, gbb-2, hif-1, ddr-1, syg-2, unc-79, osm-1, dyn-1, cho-1, snn-1, cka-2, inpp-1, sma-9,
lron-14, rga-6, ptp-3, zoo-1, glr-1, tag-180, tbc-8, cam-1, jac-1, ptl-1, unc-2, dyf-2, flp-9, unc-86, F26E4.3, exc-7, snt-3, zfh-2, unc-70, gbb-1, madd-2, pag-3, slo-1, lgc-39, ten-1,
npr-18, egl-30, ckk-1, acr-12, eat-4, egl-21, pde-4, syd-1, spc-1, trk-1, ceh-17, marc-5, gcy-8, M03C11.1, amt-3, lgc-58, gpcp-1, plc-1, unc-30, ttx-1, rgs-1, frm-3, gar-2, snt-4, unc-10
